Factor: ESR1 (estrogen receptor 1) (part 3 of 19)
Species: Homo sapiens
Database: GTRD 20.06
Method: at least one ChIP-seq meta-cluster of the factor in the promoter, -1000 to +100 bp from the transcription start site

Bound genes, continued:
DNHD1 ARSL AC087362.1 CYP1A2 RPSAP10 TMEM182 SNORD14B RN7SL833P MAPK4 EDIL3 LINC02549 ENSG00000199786 LNC-LBCS ENSG00000228481 ARL6IP6 ENSG00000250612 ENSG00000198948 AP001116.1 FBP2P1 ENSG00000260404 S100A11P5 PRUNE2 PAQR7 AC079193.2 OR10H2
AC015871.4 AC026462.4 GSDMB KIF24 ENSG00000235797 ENSG00000224971 AL162456.1 ENSG00000228585 AC099499.1 SCN7A C6orf62 ENSG00000242675 FDPSP5 LOC124903435 RN7SL273P SNORD114-30 LOC105373888 DEFA11P ENSG00000280305 VGLL4 ZNF652-AS1 CSRNP2 SYBU ENPP7P7 DFFBP1
MRPL50P1 SLC35B1 ENSG00000264545 ENSG00000224067 ZNF546 ENSG00000267355 ENSG00000169662 LOC105373390 ENSG00000242314 ENSG00000250835 KLC2 PRR12 AC009065.7 ENSG00000213735 CACTIN ENSG00000251026 AC004233.1 AC099482.1 ENSG00000232162 THAP12P10 CYP2AC1P BX640514.1 RPL23AP82 NCR3 MLST8
LRMDA ENSG00000252096 AC010719.1 PARG AL359555.1 P3H2 ANKRD18B AF067845.1 RPS15 NPM1P39 HDAC5 PNPT1 DCDC2 AC090971.5 ENSG00000233860 ETV7 AFAP1L2 DPF2 ENSG00000186940 AC008494.3 CARD8-AS1 HLA-DRB5 RNU4-47P ENSG00000225712 DGAT2-DT
MIR100 TRNT1 AC004973.1 AC037487.1 MSR1 BUD31P1 AC005692.1 LOC107985101 ENSG00000232805 RNU6-1271P LRRC28 VSIG1 PPFIBP2 MON2 RAB14 AL157359.2 WSB1 CEP135 TRMT10A RNA5SP134 RN7SK MCMBP ENSG00000282842 RDM1 ACO2
FAM168A RNU7-13P CTSE OTX2-AS1 ZNF124 RN7SKP39 RNU7-1 TBK1 VPS13B-DT STAU2 LY6G6F-LY6G6D ENSG00000279638 PRAME-AS AP001094.1 RBP1 AKAP4 ENSG00000254941 ENSG00000269458 ENSG00000278754 ENSG00000235617 ENSG00000228181 ENSG00000248727 CNGA3 AC068993.2 PRELID3B
TTC23L-AS1 H2AC2P ENSG00000279368 ARMCX6 RPL7L1P16 PIK3R5-DT AC005009.1 MIR3124 CCR9 ZNF77 RRAD AC107980.1 ENSG00000269968 SSRP1 DDX11L17 ENSG00000235729 RNU6ATAC6P MIR329-1 AC124319.1 PRKG1-AS1 ENSG00000255469 RPL21P19 LOC107985432 CPSF6P1 ENSG00000223528
LINC01783 ENSG00000272053 ENSG00000219926 ENSG00000224358 ENSG00000267595 CSNK1A1L CAPN12 MIR4524A ENSG00000259678 ENSG00000274446 SLC22A7 CLTCL1 TSNAX-DT UBB DIPK1B AL008721.2 ENSG00000243514 AC091544.2 ENSG00000234446 PGR AL157378.1 RPSAP62 MIR620 EPB41L4B ENSG00000230980
SOCS7 RN7SL81P CABYR LRRC3C LINC02517 CTDSP2 XKRX AL663074.1 ENSG00000264116 IGKV4-1 RNA5SP352 CPNE6 KIAA1549 ENSG00000251111 ENSG00000279600 MIR3713 CTLA4 SLC60A2P1 ENSG00000280398 IKBKG ARG1 TATDN2P1 ENSG00000271181 EGILA ENSG00000254199
HDIP1 C5orf34 AKAP19 PHLPP1 NOL11 C10orf105 MPHOSPH10P1 EFCAB5 LOC100419679 MTATP6P30 VRK2 AP000302.1 CHRNA10 RNU6-1036P ENSG00000271216 TMEM178A ENSG00000258591 NIFKP2 ENSG00000283512 CREBL2 TIGD5 LIME1 PIBF1 AC245164.1 ENSG00000279311
TRDD2 ENSG00000279392 ITGB3 NKIRAS1 IFT122 ENSG00000259669 PRKACA IGHV3-41 SCAF4 HHIP-AS1 TSPAN18 RAD21-AS1 ENSG00000279673 NTRK1 SLC35F5 KRTAP19-1 DYNLT2 LONRF1 ENSG00000228982 LINC02352 OR2AE1 GOLGA4-AS1 PRKAB1-AS1 DNM3 ENSG00000255200
CCND3P2 HNRNPCP9 RNU6-1177P ROR1-AS1 AKR1B10 ENSG00000237077 MLC1 RNU1-72P MIR4713HG SMAGP PCGF2 HMGCS2 CDK4P1 AC010320.3 ENSG00000283352 PRG3 PFKFB3-AS1 GIMAP2 RNU6-213P CSRP2 NMB MTNAP1 RASAL2 LVRN AXIN1
MIDEAS-AS1 AL354754.1 ENSG00000214867 ENSG00000280122 LINC00583 RN7SL484P ARAP1-AS2 ENSG00000274730 LINC02266 RNA5SP326 TRAV2 ENSG00000229440 CYBA LILRA1 LOC100421202 CFAP65 RPGRIP1 LINC00837 MIR100HG AC008687.3 ENSG00000252139 UGT1A5 MEG3 ENSG00000250494 MIR4783
AC023510.1 GNA15-DT AOAH-IT1 ENSG00000229567 LIN7C HAS2 LINC02815 LINC01724 USP34 ERFL ENSG00000279367 AP002812.5 RPL5P5 XTBD1P3 LOC100420707 THAP3 AC048341.2 ST3GAL1 PSRC1 MOXD2P EFHB DZIP3 RN7SL346P SVOPL AC010997.2
ENSG00000248457 KCNH7 ENSG00000227243 MRPL51 NAAA MTND6P5 AC023946.1 AC116003.3 AC092811.1 NR5A1 NR2E1 SPINT3 AP5B1 AC007384.1 ENSG00000242176 ZNF398 MIR758 MLKL LOC124900201 NUP50 ENSG00000200304 MED28P3 EMC7 ATP8B1-AS1 RN7SL166P
ENSG00000226666 TBX21 UPF2 ENSG00000258452 LINC01681 PPP1R26P1 SMS AMACR ENSG00000213033 MUTYH MRPL19 HOXC5 ENSG00000253178 MAP1B MYB INSL4 PLA2G2D HOXC9 AP003064.2 SGSH FAM171A1 AC006946.3 MIR548P REPIN1 AL049835.1
ENSG00000277040 PFDN2 PRR35 PSMC1P2 ENSG00000257906 DENND1B LOC105378464 ENSG00000255533 ENSG00000280077 GDPD5 CLIP1 AC006547.2 COQ6 TCN1 RPS4XP13 AL159972.1 PRB2 ENSG00000267220 POLE4P1 CGB5 PPM1A LINC01824 TAS2R64P UPP2 RNU6-949P
KRT18P38 LOC112268162 ZNF543 ENSG00000270852 ENSG00000242992 SNORD114-21 ENSG00000234061 RASL10A GRSF1 ATP7A BZW1-AS1 RNU6-107P GOLGB1 MIR1207 BX546450.2 PXMP4 ENSG00000223815 RHOU AC023194.3 APBA3 ENSG00000225226 MTRR ENSG00000267352 ENSG00000236044 ACTG1P24
SDHAP4 MMP26 TRBV17 LINC02247 SLC43A3 RNU7-105P ENSG00000214199 CFD ENSG00000259372 HNF4G ENSG00000258829 LOC105372143 MGAT2 AC009159.1 EHMT2 ENSG00000226389 CNTN4-AS2 ENSG00000232044 CPNE5 AL592494.2 LOC124900332 DLL4 ENSG00000125385 RNF31 SORCS3-AS1
UBXN6 SAP30 ENSG00000250362 HNRNPUL2 ENSG00000279271 AL451049.1 LINC02048 ENSG00000228007 CCL14 LINC00850 ENSG00000279889 ENSG00000231158 RNU6-62P ENSG00000233200 LINS1 HOXA11-AS AC022447.5 EMC10 MTCO1P47 PIK3R2 AC022726.2 SPG11 ZNF511-PRAP1 LOC124900306 NDUFA3
ENSG00000237428 SLC1A2-AS1 ENSG00000214460 AC007342.1 RAF1 LOC102724135 ENSG00000280079 AL356740.1 AC126118.1 PLA2G1B ENSG00000226905 IGFBP1 ENSG00000242088 ATE1 LINC01280 ENSG00000260908 CDCA4P3 SCAI ENSG00000222744 ENSG00000255356 RNU6-738P MAGED2 LOC124904151 AP4B1-AS1 ENSG00000254140
MPND AL391336.1 AC018511.1 RNU4-50P CLOCK MTND2P4 ENSG00000232970 ENSG00000254733 ENSG00000196242 ENSG00000266153 ENSG00000105694 ENSG00000279538 ENSG00000261057 MIR6760 ZNF229 NR1I3 ACP3 EBPL RITA1 AC060234.3 BPIFB3 CD200R1 PCA3 DBF4 TGM3
ENSG00000258802 ENSG00000262691 ENSG00000228998 ENSG00000258539 AC118345.1 ENSG00000257896 RN7SKP286 CIDEA SLC22A24 B3GNT7 RPS18P13 LINC01895 VOPP1 SIGLEC8 AC012462.2 PLEKHA7 P4HA3-AS1 ENSG00000253617 TMEM234 SDAD1 IKZF1 YAP1 ENSG00000267312 AP000697.1 ENSG00000239413
ENSG00000235790 ENSG00000259251 CYP2R1 RASGRP3 AC140725.1 ENSG00000271428 MIR542 LCEP2 AL445190.1 SNORD49A AIFM1P1 MIR215 RPL13AP20 PSMC3IP MTHFD2L LOC105370764 ENSG00000250341 ENSG00000271267 EIF3FP2 MAGI1-IT1 MIR1272 ENSG00000248590 CARS1P2 ENSG00000217825 MTND5P7
GATB CTNNBIP1-AS1 CACNA1H SGCA RNU6-301P LOC283683 AL390760.1 AC096543.1 ENSG00000229900 RGN RAB13 KIF15 TSPAN3 OSGIN2 ENSG00000280318 LOC105372441 PHF2 ABHD6 JKAMPP1 RPL35A CCNQ NRG1-IT3 RNA5SP435 CBLN2 TSSC4
C19orf33 AC091705.1 ENPP5 TRIM6 ACY1 ENSG00000271697 MIR548F1 ENSG00000267182 ENSG00000256779 SETDB1 AAK1 SNRPD1 RUSC2 ERFE AASDH ENSG00000263343 GTF2H1 MAP2K6 ENSG00000279040 SNORA79 MIR3943 AC068768.1 ENSG00000272724 ENSG00000226766 MIR572
H4C2 ENSG00000230478 ENSG00000254780 IGHV3-49 AC036176.3 ENSG00000256557 AL391704.1 ENSG00000234265 RANBP10 SPDYC CLCA3P RPL7P13 NOTCH3 RNU6-453P NOM1 SSR1 RNU6-1029P TMEM225B STAG3L4 ST13P20 ENSG00000234683 ATP5F1AP3 DEFB121 NDUFA3P4 RNU6-446P
PIWIL2 ENSG00000242850 FABP3 KCNH3 ENSG00000256417 NECAP1P2 ASS1 RNU6-1042P ORM2 SPMIP3 LYPLAL1-DT HCK NRXN2 NPTX1 AC022858.1 ENSG00000255254 TRAJ26 MIR6810 RNU6-53P RNF10 USPL1 ENSG00000262495 RNU6-763P BORA PNLDC1
LOC124900399 ENSG00000236123 DOCK4-AS1 AC138028.5 TNP2 CHST15 OR6K1P GUCA2A EMG1-1 WFS1 SSTR4 ENSG00000243251 LINC00485 COMMD5 SNORD109A TRIQK ENSG00000254591 ENSG00000236939 ENSG00000270876 AL365361.1 AL162386.2 AL360091.2 RNU6-1010P TBILA ENSG00000244183
SNORA72 RNASEK-C17orf49 LOC124905119 CRCP CSF3 DAXX CST8 PRG2 LINC02056 ENSG00000261268 ENSG00000280044 LOC124900775 RNY1P12 ENSG00000274520 AKAP9 FANCM CR1L RNA5SP272 RHOC NDUFB4P2 AC108448.1 RRN3 RNU6-732P FDX1 LUNAR1
GPBP1L1 ENSG00000279378 RPL30 CTSO PDCD2 MIR26A1 RN7SL778P RPL22P4 AC139530.3 AL031600.2 ENSG00000257021 SAMSN1-AS1 SF3B3 ZNF385D-AS2 AL109610.1 ENSG00000174840 ENSG00000255504 EIF4G2 KCTD17 DRG2 SUGT1 ENSG00000225451 TNIP1 NME1 ENSG00000230481
AC074031.1 ENSG00000280233 DUX4L8 ECEL1P2 RN7SL340P UBN2 AC079779.1 AC140847.1 AL049870.3 ENSG00000271741 ASB6 RN7SL209P LINC02548 HERPUD2-AS1 ENSG00000248120 SSR3 ZIC1 TTC39C-AS1 RHBDF2 ENSG00000237705 ENSG00000238058 ENSG00000226502 ENSG00000227803 C12orf60 ZNF726
ENSG00000261782 YEATS2 HMGB1P7 MAP3K5-AS1 AP003306.1 MFSD8 ENSG00000155070 AC022087.1 ENSG00000249843 UQCC1 RPL31 RNU6-1040P ENSG00000235695 RPEP1 IQGAP2-AS1 ENSG00000231697 UNC93B8 AC005229.4 AL050404.1 ENSG00000269009 AC008581.1 DSTNP3 CYP4F32P RN7SL782P ENSG00000270850
LILRB2 RPS17P11 LINC02519 DNAJC9 PPP1R18 ENSG00000237740 AL583810.2 MIR646 LOC124900472 HOXB7 AC106738.1 TMEM26-AS1 CSKMT ENSG00000258744 LINC02349 LINC00189 AKR1B1P1 AC011491.2 RN7SL815P RPL15P16 AL513185.1 RPL18P11 ATP1A4 NOL8P1 AC010451.1
ENSG00000265690 AC026803.2 INSL6 PCAT5 CAMSAP1 LIMCH1 LOC124900318 TUBA3E ENSG00000230474 TRPC7 ENSG00000279628 RPL23AP22 RNA5SP258 GTF2B ENSG00000235329 PRECSIT RN7SL800P ENSG00000224594 MSTO1 ORC5 ENSG00000280349 ALX1 PTTG2 FAM180A DNASE1L2
HOXD1 LANCL2 SOX15 MIR6505 LETM2 RN7SL32P WDR86-AS1 DDX21 RNU6-1222P RPL19P4 ENSG00000237879 DYNLL2-DT GDF10 ENSG00000251276 SPATA4 RNU1-140P ENSG00000235159 RPL36AP14 SLC1A5 ENSG00000271573 ZFTRAF1 ENSG00000278872 VEGFB MOCS2 ENSG00000243974
RPL8P2 PARGP1 ZBTB42 ENSG00000118903 RNU6-1200P ENSG00000229385 OR51A2 OR4C4P ENSG00000269706 OR2G3 AC112219.2 ENSG00000228044 AC106028.3 LINC03016 FIGNL2 SYNPR-AS1 AP001189.5 LOC105370792 ENSG00000257402 MIR6729 RN7SKP136 FOLR1-AS1 RUMY2 ENSG00000253236 WARS2
ENSG00000226324 ESF1 ENSG00000233516 SNORA22 CDK2 SEMA6A-AS1 ENSG00000227737 MAP3K19 AC103996.3 MT-TY USP26 ENSG00000230618 SBF1P2 MTCO1P20 C17orf78 RNU11-5P ENSG00000228420 PPIAP10 AC244093.4 CD163L1 UGT3A2 RPL18P13 LINC00562 KRTAP10-12 ENSG00000271474
ICE1 BEND3P2 ENSG00000213484 AC004839.2 ENSG00000182347 ENSG00000283366 ENSG00000233483 LOC100419812 COL11A2P1 RN7SL132P LINC01427 GAB3 LINC02875 ENSG00000280140 LRRTM4 AL160286.2 SYTL2 RPS17P6 SPCS1 ENSG00000232851 SNORA48 AC087741.1 MTMR8 SMARCB1 ENSG00000250771
SPINK8 AC079298.1 ANP32E AC108066.1 ENSG00000281974 DHRS7B ENSG00000254037 IGLV3-16 AC023794.6 PRANCR ENSG00000229357 AC003991.1 HEMK1 ENSG00000251802 RNA5SP417 ENSG00000225422 AC034223.2 ENSG00000224447 THAP7 ENSG00000277577 ENSG00000267518 ENSG00000234515 IL1R2 ENSG00000257094 MIR222
CLDN18 PPIAP84 TSC22D2 ENSG00000213393 NCKAP5-AS2 MCEMP1 ZNF34 MNX1-AS2 SCAMP1-AS1 POLR1HASP POLR2J SLC35D2 CRIP2 BOLA2B ENSG00000266302 ARSJ B3GALNT2 LOC102723944 OR7E28P ENSG00000197445 MIR3199-2 AL596325.2 EMILIN1 ENSG00000268053 AL139348.1
ENSG00000254455 ENSG00000261725 NSUN2 SEPTIN7P10 AC135050.4 CYP2E1 CABP2 CDC5L H2BC21 AC025178.1 MPZL3 ENSG00000217786 LOC100419506 AC024267.6 AC104836.1 ENSG00000263604 UNC79 SNORD51 AC011901.1 CDK3 AC116634.1 KRTAP8-1 ENSG00000261437 LOC100128833 ENSG00000273903
LOC112267992 RN7SL313P SPRR2D DGKD CXorf38 PRO1804 SRGAP2C KDSR-DT ENSG00000275801 EVA1A AC074237.1 NOL8 MIXL1 CT66 RNU6-58P ENSG00000237236 ENSG00000260152 ENSG00000279156 ZNF485 ZNF467 DHX37 AP001496.2 ZFAT KCND3 MAPK13
SNTN ENSG00000257924 SLC4A8 RNA5SP368 RNU6-861P RPS5P4 RPE LOC100289518 MIR563 CD82-AS1 ENSG00000255409 GLIPR1 ENSG00000273872 SNORA80E ULBP1 ENSG00000281938 ENSG00000254966 MGA CENPA DOC2B LINC02790 ENSG00000254483 AC080013.5 ENSG00000279123 AL032821.1
SRRT COL19A1 AC020911.1 ENSG00000236274 MOSMO CXXC1P1 ENSG00000231933 LOC105377480 AC073508.3 AC145207.6 MEF2C-AS2 ENSG00000272164 TMEM220-AS1 VBP1 ENSG00000250611 LINC03123 PTGFRN ANKRD62 INSL3 SLC34A3 PRPF38B LINC00901 RNU6-896P ENSG00000235386 MFAP4
MIA2-AS1 AL121772.3 CD79B ENSG00000258658 LOC100288683 EGFLAM-AS4 L3MBTL4-AS1 IGKV1-8 LOC100421787 TMCC1 GLYR1 ENSG00000250339 RNU1-23P MIR4778 LOC101929698 KRT18P9 ENSG00000226133 MOV10 LINC01960 ENSG00000224256 ENSG00000270308 TSPAN4 MAK TXNL4A ENSG00000241438
ENSG00000268869 OR1C1 LOC112268411 R3HDML-AS1 ZNF619 ENSG00000258813 LOC105376567 ARSH IPO11 FES RNF43 LINC02596 LOC124900439 EIF4A1P7 PIWIL3 MID1IP1 ASB5 ENSG00000189372 KCNN4 TIMM17A FBXW4 NMUR1 RPL21P47 CDKN1C AC068790.3
ENSG00000259157 HSPA12B TRBV6-5 AL392172.1 MIR6762 MIR3975 AL162464.1 AKR1E2 ENSG00000279286 AC091163.1 AADACL3 ENSG00000250613 MPST LHFPL1 ENSG00000254100 USP47 MIR4795 DSTNP2 KANK1-AS1 TFR2 AC103769.1 TM9SF3 ENSG00000261420 LOC105370769 PARL
RN7SL292P PRKCZ-DT TTL RN7SL263P ENSG00000278944 MED28P5 LINC01943 LOC105374308 CDK19 UTP25 ENSG00000256372 FOSL2-AS1 ENSG00000279470 LUZP4 RNU6-552P ERRFI1 ENSG00000224007 IL13RA1 ENSG00000255296 AC137936.1 FXYD2 ZC4H2 RPL36P17 AC112512.1 ENSG00000254760
ENSG00000226860 ENSG00000229436 ZNF778-DT HEXD TRAK2 IQANK1 CRY2 AC114546.2 ENSG00000280067 HMX2 PFKM CCN1 LINC00330 LINC01807 BAD ENSG00000259080 MIR3677 SNX30 ENSG00000232114 AC034226.1 LNCTAM34A PPIAP17 IQCF5-AS1 AC011591.1 RAPSN
ENSG00000179967 ENSG00000283208 ENSG00000230030 RNF212B ENSG00000259963 ENSG00000255033 SNRNP48 TRBVA MAPRE1 RILP ENSG00000230769 RNU6-752P AP001172.1 TIAL1 LRRC1 C3AR1 LOC100420540 AC108099.1 DUSP9 OR13C8 MGAT4A PRSS51 AL031705.1 GRHL2 SNORD115-31
ACRP1 RNA5SP185 ENSG00000279931 NICN1 S100PBP DGKZ EEF1DP8 SCARNA6 LOC124901604 TDO2 RPS2P53 LOC105375614 MUC6 RN7SL364P AC010266.1 KRABD1 MIR1587 RHPN1-AS1 ENSG00000271358 UXT-AS1 AL627171.1 RNA5SP481 ENSG00000266707 ENSG00000253841 RN7SL469P
SNX31 MYD88 OR5AC2 MIR212 AC091045.1 DNAAF4 AL445584.2 HM13-AS1 AC053503.4 ENSG00000260927 USP2 RN7SKP30 LINC02050 PPIL4 AL450992.1 BCKDHB GYS2 ENSG00000233848 ENSG00000262481 AL445228.1 APOA5 LOC124902079 ENSG00000248515 SPAG9 ENSG00000236930
ATP5MC3 ENSG00000255139 AC025766.1 ELF2 CTHRC1 VAV1 AC106053.1 SLC39A9 ENSG00000267337 MYL12A TMEM201 UCN3 ENSG00000257878 RNA5SP289 RN7SL575P LINC02212 ACP6 ZNF324 ENSG00000225418 CSTP2 ENSG00000270993 COL18A1-AS2 AL133453.1 NRBP1 AL157817.1
B3GAT3 BCL9L AC009743.1 RBM14 RNU6-1228P AL358292.1 LOC124900432 ENSG00000233073 H2AC9P CISD1 RNU6-1064P ENSG00000232409 RAB27B MCPH1 LINC02124 LOC105370654 CAT LOC124905134 TRIB3 MTND1P28 DDX31 FEM1B RNA5SP395 THOP1 MT1E
PCAT18 ENSG00000213790 ARHGEF40 LRRC19 ENSG00000232718 ENSG00000213885 AL031687.1 RPS2P21 ENSG00000228141 RHOT2 MYO1G UBXN10 NEB ENSG00000254467 PRAMEF31P NPIPB11 ENSG00000235082 ENSG00000279489 NRSN2 ACP4 ALMS1 RPL7AP58 AC018680.1 RRAS2 PLXNB2
ENSG00000233529 AC125257.2 LOC107984574 TSPAN5 MIR608 ENSG00000264435 ENSG00000230832 RF02164 DNAJB11 AC120349.1 ENSG00000277830 PPBPP1 GPT2 ENSG00000240704 MIR525 ENSG00000258571 ENSG00000238094 CCDC28A-AS1 VTI1B DCAF11 ALDH1A3-AS1 AL049836.2 LOC93463 RABL2A KLHDC8A
LOC124900554 ENSG00000251523 KIAA0319 AC004597.1 RPL23AP79 ACTBP14 AKR1B15 SLC9A8 LINC01315 AC012363.1 RN7SL717P SNORA14B ENSG00000237170 AC092119.2 RNA5SP364 CCDC18 ENSG00000215873 LCA5L ENSG00000225069 DDX12B PCDHA12 RNA5SP451 MIR181A2 MIR4276 EBAG9
LOC100422640 DUSP10 LINC00937 LOC105372430 DAPK2 OR6C70 NDUFB9P3 SUN3 LMNB1 RNU6-862P GEN1 AL022322.1 TXNDC8 RN7SL449P LGALS4 C9orf78 FMNL3 AC009468.2 H2BP1 ENSG00000184523 ENSG00000278912 AC009102.2 ENSG00000251435 AGBL4 AC008079.1
ENSG00000258541 AC004882.2 ENSG00000270588 ALDH1A2 AC006026.3 AP000757.2 ENSG00000236928 KAT6A RNU2-46P ENSG00000253666 ENSG00000279315 RGS11 SLC45A1 HAO2-IT1 AC007513.1 LOC400627 SLC10A3 AC025575.1 PROSER2-AS1 ENSG00000258175 ENSG00000241526 ENSG00000250385 ENSG00000250183 ENSG00000235861 OR13C3
RPL21P91 ENSG00000230756 GAL3ST4 ENSG00000230993 SLC50A1 GSX2 RNA5SP233 RNU6-365P MTND1P7 ENSG00000271600 LOC124903574 CDCP2 ENSG00000242285 PRXL2A TRIM47 PPP2R5A ENSG00000279632 CHMP4A TCF20 ENSG00000156273 DNAJC5 NMS IGHV3-38 RNU7-115P TRIP10
ARHGAP35 ENSG00000225742 RNU6-796P AC233992.1 ENSG00000249721 ENSG00000232999 ENSG00000225880 AC020658.3 SDR16C5 TMEM181 NADK2-AS1 ENSG00000223353 RPL17P20 ENSG00000254190 KIAA1328P1 ENSG00000237307 RASGRP1 RN7SL143P MIR3689E LINC01581 SUGT1P4-STRA6LP-CCDC180 FAS CAPRIN1 DPH3 LINC01988
PTPN23-DT ENSG00000258568 NR5A2 ENSG00000213212 AC068594.1 MIR6069 ENSG00000230913 SCIN ENSG00000230312 GLIS1 MIR586 ENSG00000270405 ENSG00000283467 ENSG00000249808 AC090409.1 BICRA-AS2 NEDD9 AGBL4-IT1 CYP17A1-AS1 AL109811.2 ENSG00000279747 OSBPL10 ENSG00000234709 ENSG00000279753 GDF1
RPS18P5 ENSG00000278586 ACTRT3 MIGA1 RPL17P25 TMEM147-AS1 TP53I3 ST13 EEF1E1 LOC100288097 ENSG00000218027 MIR633 PRRG2 TGILR LINC01393 LOC124903770 ENSG00000259132 ENSG00000283123 H3C5P ENSG00000277397 AC019185.2 ENSG00000238110 ENSG00000266648 CHADL AL589863.1
ENSG00000260564 LOC124900435 WARS1 LINC00575 ENSG00000233010 KCNE3 LOC101927914 PFDN5 RNU6-743P SNORD23 GGT7 AC139493.2 ENSG00000214286 AC135371.1 ENSG00000281674 EPX SOWAHCP5 ENSG00000267019 PCAT19 RNU4-20P RN7SL183P ENSG00000231468 CLCA2 SIMC1 VEPH1
ENSG00000249740 ENSG00000228283 DDX20 ENSG00000228364 HPX HIST1H3C RNA5SP51 FSIP2 ENSG00000226410 LIPG ALPK2 ENSG00000229486 MIR548V GALR3 ADAMTS3 RNF157 LOC124904613 RNU6-728P ENSG00000271064 LINC00538 OR8A1 RNU6-1149P LINC00880 TRBV7-9 DOK2
ENSG00000237663 NAE1 ENSG00000275254 SRI SNORA29 APCDD1 RPS20P23 CHILL1 GALNT14 SDR39U1 ENSG00000279835 ENSG00000254884 RNU7-14P ENSG00000201428 PMS2 ENSG00000269139 ENSG00000256704 ENSG00000228835 TAF13 LY6H ENSG00000250850 MRFAP1L1 ENSG00000257803 MIR8084 ENSG00000183514
AC005342.2 RN7SKP107 MAS1L AP001476.1 GRAMD4P7 ZNF254 MTND6P29 ENSG00000249661 LRRC49 AL441943.1 SNORA38B KIF21A BMPR1AP1 GCSHP2 ZNF233 ENSG00000230647 SRGAP2 AC011284.1 CT75 INSC ENSG00000243304 AC073569.3 CA1 PCSK1 MIR4733
ENSG00000248587 RNF212 WASHC5-AS1 RNU6-346P BCAR1P1 TRGV4 SLC6A19 ENSG00000277968 ENSG00000268839 ENSG00000258153 RPL6P24 OR1F12P GPR148 ENSG00000224669 SETP11 SNORD113-9 ZNF669 ENSG00000279266 AC096543.2 ENSG00000178660 RN7SL74P ENSG00000281656 GRM5P1 IGHD5-5 ENSG00000241975
PPP2R3A ENSG00000233797 AC010969.2 TTYH3 ENSG00000212961 ENSG00000248471 RPL36P6 IL15RA RNU6-1201P ENSG00000280711 THAP3P1 AC008655.2 MIR4433B ENSG00000232622 ENSG00000279594 ENSG00000279201 RNASE11 ARAF THAP9 HDAC3 FMN2 FPR2 MYL10 BNIP3P17 AC011495.3
AL121885.3 ENSG00000229247 ENSG00000219702 AC079988.1 ENSG00000259556 ENSG00000261316 AC008897.3 SYCN LCE3D FAM81B RN7SL254P RNU6-1277P MIOXP1 SUCLA2 ENSG00000238290 TMOD2 SMAD2 ENSG00000252045 ENSG00000273112 ENSG00000223416 ENSG00000274127 SERHL2 MIR3195 AL133243.1 AL359532.1
SGMS1 AC090753.1 PJA1 NT5C1A AC055717.2 PRRT3-AS1 AL049775.3 AC007731.3 HCRTR1 ARNT2-DT ZSCAN22 PROKR2 ENSG00000255361 ZMYM6 AC012363.2 AP003973.2 ARL8BP1 LOC101927690 AL096677.2 SNORD116-22 RIN2 LOC124900330 ENSG00000199415 OR2W1-AS1 MINCR
RFC3P1 ENSG00000265853 AL078581.3 PKDCC KLHL24 ENSG00000283234 DNAH14 DENND4B ENSG00000241411 IGHV4-4 CCT6A ALG3 PITX2 RN7SKP49 NET1 CEMIP2 SLC35G3 TUT4 GREB1 MMP8 RNU6-645P RNU6-1130P RNU6-1012P LINC03140 RPL21P21
ENSG00000258815 ENSG00000244653 SNORD34 MRAP2 ENSG00000268133 AC096540.1 RPL21P122 TMEM120B NHERF2 RPS3 RNA5SP375 UQCRC2P1 KRT12 LOC101928532 ENSG00000275381 BCO1 ENSG00000249985 AC069213.1 HSPE1P22 ENSG00000237835 AL079304.1 ENSG00000274879 AL390061.1 ENSG00000250540 OSTCP1
RNA5SP50 NKAIN1 RNA5SP506 ANO1 ENSG00000224431 PROM2 SUPT7L SNORD37 RN7SL589P CHODL SNORD115-14 SLC7A5P1 AC067930.1 ENSG00000249489 LINC00304 ENSG00000228798 HEBP2 CIMIP2C MRPL42 H2BC12 ENSG00000232196 MIMS2 DRC10 GAD3P DGKE
SMIM47 EPS15 SLITRK6 TSHZ1 MIR7-2 ELAVL2 NICOL1 ENSG00000261832 RN7SL483P SOX9-AS1 RN7SKP284 ZNF649 IGFBP2 ATPAF1 SLTM FATE1 RCBTB2 AC022884.1 AC011337.1 TAF9BP2 AC084082.1 LOC101927609 ENSG00000243022 UTP4 MIR4482
HGFAC SNORD42B H2AC14 ENSG00000250384 AL121895.2 KRT16 TMEM106B ENSG00000225814 CPM RPL7P43 AL356740.3 CENPB AL023653.1 PRDM16-DT AC013391.2 TRDN CDK4 AC027307.3 SERTAD3-AS1 LOC124906551 BAG4 ENSG00000248173 ENSG00000276873 ZNF24 GMEB2
IGF2BP1 ENSG00000270788 ENSG00000239804 ENSG00000280016 KRTAP4-2 LINC01169 ENSG00000272273 ENSG00000270321 TRAV29DV5 PPP1R3E AC138466.1 ENTPD1 EIF4H SORCS2 SGO1 ENSG00000279068 ENSG00000230212 ENSG00000215353 ENSG00000227177 PRPF39 ZNF679 ENSG00000270532 TMEM248 ENSG00000232943 RPS17P13
ENSG00000280401 RNU6-926P TKFC LINC00028 TSPAN33 ENSG00000262539 SNORA71E RNU2-72P RAB12 ENSG00000225334 AL591167.1 ENSG00000230457 NTRK2 AC078909.1 AL034349.1 GPCPD1 SERPINB7 AC007342.5 ENSG00000273997 ENSG00000266673 LIN7A SNHG31 ACTL10 PIP5K1B RPL13P12
ENSG00000258657 AC027451.1 RPS10P6 NABP1 GLUD1P3 PROKR1 ZBED1 GIP PILRA ENSG00000239622 MIR3189 KCNK6 DCSTAMP MIR656 RNA5SP433 SMIM18 AC105105.3 RNU6-57P ENSG00000249744 KRT19P6 IGHV8-51-1 ENSG00000224637 ENSG00000236349 ENSG00000232912 LOC101927344
LINC01020 ENSG00000239793 CCDC8 ENSG00000235298 RPL17-C18orf32 LOC101929657 BCL2L10 SCD5 AC055764.2 AC006148.1 PPM1D ENSG00000278977 SPRR2C ZNF831 IL9RP5 MTATP6P2 GNAZ MIR3678 DSG1 LIN28A AC021785.1 ZP2 ENSG00000249747 TNRC6B ICAM1
RNU2-33P AC133919.2 ENSG00000256904 ENSG00000231827 RN7SKP160 STATH AC109597.2 CCDC110 MDC1 ARNT2 AC008147.2 ENSG00000251587 ENSG00000281548 LOC124904965 RN7SKP2 AL161729.4 AC092687.2 L3MBTL2 AC007249.1 ENSG00000213201 ACTN1-DT CYB5R5 RBBP8P2 C11orf71 ENSG00000230997
GRID1-AS2 AL161937.1 SNORD24 ENSG00000226148 EME1 RNU6-34P CCSAP LINC00661 SDAD1-AS1 LL0XNC01-250H12.3 ZNF219 ENSG00000225336 APOBEC2 RMI1 RN7SL585P ULK2 MTCYBP33 HLX ATOH8 RN7SL457P ENSG00000241950 STAR ENSG00000215165 RN7SKP103 ENSG00000269476
MIR210HG ENSG00000279586 ENSG00000271779 SHLD2P1 IGKV1D-8 RN7SL822P RNU6-817P MIR3926-1 AC011939.2 MTATP6P25 ENSG00000253964 OR9Q1 AL590723.1 AC007991.2 AC233702.7 ITGA7 ENSG00000206549 ENSG00000258746 TMEM87B LINC01716 RNA5SP42 ENSG00000249098 GGA1 LIPM ENSG00000278992
ENSG00000228943 ENSG00000223935 BX649601.1 TMEM17 ZNF629 ENSG00000259630 ENSG00000270688 RNU6ATAC39P ADAMTS15 TRAM2 Z95114.4 RPS26P12 ENSG00000266520 AC024270.2 ENSG00000283253 AC051619.7 NUP205 DPPA4P2 AC093799.1 DNMT3B ENSG00000174495 ENSG00000278966 R3HDM2 SOX8 TOR3A
ENSG00000230564 MIR3161 AL009181.1 EEF1A1P17 IFT43 ENSG00000259033 SMIM33 AL731563.3 ENSG00000237685 RNA5SP358 C10orf88 IL1R1 ENSG00000264538 IGHD1-26 PFDN4 MAF LOC124900407 TMEM176A ENSG00000214976 AC110921.1 ENSG00000186508 AC005329.2 SLC12A9 GSTM5 BRAT1
RCC2P4 CFAP45 RBM22 NDUFB4P3 ENSG00000279236 CRYL1 ALKBH8 ENSG00000240652 AC015911.5 AP2A2 MYCL LOC124905068 TRBC2 ENSG00000279131 RPSAP72 ENSG00000255585 ADCY8 THBS4-AS1 TAF13P2 RNA5SP456 ENSG00000248926 LINC02642 KRT19 ISG20 ENSG00000214210
SNORA5A HAND1 RASSF5 DDX19A RNU1-154P PACRGL ENSG00000279353 ENSG00000232354 MIER2 AP004609.1 AFG3L1P VSX2 OR14C36 AL591719.2 SNORD14D H3C4 RPL35P6 AC016722.3 ENSG00000275811 PDE8A NIBAN3 ENSG00000279152 ENSG00000256056 ENSG00000278949 DAGLB
ZNF724 ADAMTS16 HDAC8 OR10AK1P ENSG00000216439 ENSG00000188002 AL118522.1 RNU6-214P NAB2 ENSG00000232238 ZNF717 ENSG00000187870 PSG8-AS1 ZBTB44 MIR1179 OR2J1 LINC02855 FTLP10 GTF2A2 ENSG00000230385 ENSG00000204188 SSH1 EDRF1-AS1 ENSG00000271257 TRIM41
PCDHGA3 DUOX2 ENSG00000232445 RFPL3S AL139407.1 DIS3L-AS1 AC010969.1 MSGN1 AL357552.2 BX284668.6 ENSG00000253940 ENSG00000278102 MTMR7 STUB1 AK1 ENSG00000275437 CRELD1 YTHDF3P1 SNORD58A AC114803.1 MTCO3P22 AL022724.2 NEXN-AS1 MFGE8 RPS6P19
ENSG00000253894 OR8G3 RNA5SP512 SCAND3P1 ENSG00000227038 CLSPN ENSG00000279793 HPGDS UNC50 ENSG00000103200 C1QB TMX2-CTNND1 MAGEB10 ENSG00000231626 AC022447.2 LNCOG SASH1 MYH7 ZNF230 AC097534.1 GALNT13 LOC105373845 ENSG00000228897 ENSG00000283151 ABCA9
SNHG16 ENSG00000258734 NR2C2 FOLH1B AC078929.1 RNU5E-4P LOC100129135 SLC16A6 AC106712.1 RSBN1 CXXC1 LINC00907 AC007608.2 SENP1 ENSG00000262262 ENSG00000213642 IL3RA RPL26P19 ENSG00000223615 LOC392555 BSG ENSG00000261147 AC008738.1 LOC124901507 TMEM132E-DT
ENSG00000233737 LOC124903567 CDCA2 ENSG00000266190 ENSG00000253874 ENSG00000279777 ENSG00000234279 RBM6 TTC1 LALBA AC006042.1 ENSG00000253520 CXCL14 NDUFS7 MLX ATP6V1FP2 C8orf34 AGXT AC107074.1 RNU6-526P ENSG00000229766 HIRAP1 LOC124902940 AC110285.2 AC127024.4
MIR27A OR4D5 FOXO3B AP000866.6 LINC02179 RPL3P6 ENSG00000250703 LILRB4 RNA5SP71 ENSG00000280155 EVL TRGV11 HJV RUSF1-DT ENSG00000241162 SLC35F4 ENSG00000213558 ENSG00000233877 AL353708.1 PIMREG ENSG00000257012 AL035071.2 AL513164.1 SERINC5 RNU6-1287P
CTAGE3P RNU6-753P AL445423.1 RPSAP58 P2RY4 RNU6-1219P RPS15AP12 KEAP1 TARID LOC124902826 ENSG00000235698 ENSG00000237874 IGHVII-15-1 ENSG00000228404 NME7 AC005332.2 TUBB4BP6 MTND5P42 ENSG00000233780 ENSG00000259603 AC020907.4 LINC01825 AC007406.5 AL512310.9 NASP
MTURN AC092155.1 ENSG00000262950 RPS2P17 ENSG00000217612 ENSG00000231703 ENSG00000280020 ENSG00000225931 LINC00339 ENSG00000276960 ENSG00000254935 MTND4P8 ENSG00000278952 ENSG00000282804 ROBO1 RN7SL279P LINC01904 METTL3 DAB2IP RPL36AP17 ENSG00000237676 ENSG00000278987 AL157884.2 PFKFB4 AC093725.2
ENSG00000250243 RNU5D-1 ENSG00000232241 ATP5MG TMEM275 ENSG00000270269 ENSG00000271385 REPIN1-AS1 MT-TP EGFL8 AC006262.3 ENSG00000224273 MRPL28 PGK2 ENSG00000258957 NDFIP2-AS1 ENSG00000234928 STX18-AS1 C2CD2 ENSG00000225911 ENSG00000213875 RNU6-407P ENSG00000242293 HSP90B1 OR10S1
ENSG00000235491 ENSG00000215286 ENSG00000233902 ENSG00000261487 EOLA1 LOC101927413 GABRA3 CBL AC093523.1 TAS1R2 VN2R19P MUC17 RN7SL96P ENSG00000237974 AC115522.1 CLCN4 LINC01217 CHI3L2 SLC26A8 OR52W1 ENSG00000258633 LINC01436 TRAJ2 AC010761.4 ENSG00000254417
ENSG00000279923 ENSG00000227666 AC027279.1 ANAPC15 RNU6-221P LINC02122 AL121782.1 DPPA5P2 ST7L C8orf90 RERE H3P32 RPS12P2 RNU4-88P ENSG00000258519 ENSG00000265593 GP9 CYP2S1 TAS2R18P CMC4 RNU6-986P AC009093.4 TSLIG1 SPSB3 AL450270.1
LRRTM1 ENSG00000159247 ENSG00000283602 ENSG00000283549 RN7SL246P BUD31 AC013286.1 ENSG00000249490 RPSAP29 LOC105374524 TECPR2 AC008063.2 ENSG00000181227 SLC41A3 AL583839.1 ENSG00000279581 LOC101927845 AL352955.1 MIR6750 MIR4458HG LURAP1 CDH1 MT-TV ENSG00000213108 PITX1
SPRY2 TMEM169 AF131215.2 AC107884.2 LDHAL6A ADRM1 OOSP1P1 SNORA49 AL160411.1 ETFRF1 TRPA1 AL008635.1 PLEKHG1 AC244517.1 AL359682.1 ALKBH1 LOC124900329 VPREB1 AC008280.3 RBM46-AS1 RN7SKP164 AC093677.2 KRT18P62 MPV17L LINC01276
ENSG00000261617 ENSG00000239332 ENSG00000261419 NDE1 SAMHD1 RPL21P126 Telomerase-vert ENSG00000259864 RN7SKP44 HCP5 VPS51P19 LOC124907890 AC104984.1 MIRLET7IHG ENSG00000277269 TENT5C-DT RASGEF1B AL360175.1 MED29 KHDC1-AS1 LCE1F ENSG00000270699 MYHAS RPS10P8 MICOS10
RPL9P3 ENSG00000239256 KIAA1191P1 MIR575 HSPG2 PDZK1 USP9X FANCD2P2 CCDC82 AL359382.1 FBXW9 AL772337.2 AC093382.1 AC007834.1 AC064836.3 ENSG00000239926 OR7A10 CSE1L-DT ENSG00000205100 FHAD1 GPLD1 ENSG00000262670 ENSG00000205018 F2 USP7
RNU4-76P LINC02683 ENSG00000253173 GPR35 LYPD1 LINC03209 AP003086.1 PEX11B PRRC2A LOC101927164 ANO3 LOC105376892 MTX3 PELO BAZ1A-AS1 TPRN RPS27AP12 RPL10AP9 LINC01180 LCN6 AC007952.6 UCKL1-AS1 TRMT13 EEF1B2P7 DNAJC9-AS1
